Organism: Homo sapiens
Source: miEAA, miRPathDB Reactome mature

microRNAs (5):
hsa-miR-1268a, hsa-miR-9-3p, hsa-miR-6758-3p, hsa-miR-4697-3p, hsa-miR-223-3p

microRNA set: Trafficking of AMPA receptors
